# Human rhinovirus A15 3D (polymerase)

Organism: Homo sapiens
Source: Enrichr library Virus-Host PPI P-HIPSTer 2020
Set type: human proteins that interact, or are predicted to interact, with a virus or viral protein
Resource: http://phipster.org/

Genes (9):
- APP (amyloid beta precursor protein)
- CDK2 (cyclin dependent kinase 2)
- CUL1 (cullin 1)
- CUL3 (cullin 3)
- GRB2 (growth factor receptor bound protein 2)
- NPM1 (nucleophosmin 1)
- STAT3 (signal transducer and activator of transcription 3)
- SUMO2 (small ubiquitin like modifier 2)
- TP53 (tumor protein p53)
